# nucleocytoplasmic transport

Organism: Gallus gallus
Source: Gene Ontology annotations
Aspect: biological process
Evidence codes: IDA direct assay; IEA electronic annotation

The directed movement of molecules between the nucleus and the cytoplasm.

Genes annotated directly (1):
- PDLIM7 (PDZ and LIM domain 7): involved in, IDA PMID:16880269; IDA PMID:18160705

Genes annotated directly: involved in, IEA (16):
A0A8V0ZNS2, NDC1, NUP155, NUP160, NUP205, NUP35, NUP58, NUP88, NUP98, NUTF2, NXT2, RAN, RANBP1, XPO1, XPO7, XPOT

Further genes annotated to more specific terms (112):
A0A8V0X293, A0A8V0X304, A0A8V0Y5H4, A0A8V1A9M9, AKIRIN2, ALYREF, APPL2, ATF2, ATXN1, CALR, CDKN1B, CHP1, DDX19, DDX25, E2F3, EIF4ENIF1, EIF6, ENY2, FAM53A, FAM53B, FMR1, FYTTD1, FYTTD1L, GLE1, GPN1,
HEATR3, HIKESHI, IPO11, IPO13, IPO4, IPO5, IPO7, IPO8, IPO9, IWS1, KPNA1, KPNA2, KPNA3, KPNA4, KPNA5, KPNA6, KPNA7, KPNB1, LOC101748577, LOC121112994, LOC422214, LOC776067, LSG1, LTV1, MCM3AP,
NCBP1, NCBP3, NEMF, NLRP1L, NMD3, NOTCH1, NPM1, NUP107, NUP133, NUP153, NUP188, NUP214, NUP42, NUP50, NUP62CL, NUP85, NUP93, NXF1, PCASP1, PCID2, PHAX, PHB2, PKD1, POM121C, PRICKLE1,
PTTG1IP, PTTG1IP2, RAE1, RANBP3, RANBP3L, RANGAP1, RBM15B, RBM33, SARNP, SDAD1, SFN, SHFM1, SNUPN, SPRN, SQSTM1, SRSF3, SSB, STAT3, STK4, STRADA, STRADB, SURF6, TERT, THOC2, THOC3,
THOC5, THOC7, TNPO1, TNPO3, TPR, UBE2I, WBSCR22, XPO4, XPO5, XPO6, YTHDC1, ZC3H11A

Identifier: GO:0006913
Parent terms: is a nuclear transport
Child terms with annotated genes: nuclear export (86); import into nucleus (58)
